Gene set: GOBP_IMMUNE_RESPONSE_INHIBITING_SIGNAL_TRANSDUCTION
Species: Mus musculus
Database: MSigDB 2026.2.Mm, GO biological process
Description: immune response-inhibiting signal transduction
Exact source: GO:0002765

Members (17):
- Pirb (paired Ig-like receptor B)
- Kir3dl1 (killer cell immunoglobulin-like receptor, three domains, long cytoplasmic tail, 1)
- Pira12 (paired-Ig-like receptor A12)
- Pira13 (paired-Ig-like receptor A13)
- Lilra5 (leukocyte immunoglobulin-like receptor, subfamily A (with TM domain), member 5)
- Pira2 (paired-Ig-like receptor A2)
- Lilrb4a (leukocyte immunoglobulin-like receptor, subfamily B, member 4A)
- Ncr1 (natural cytotoxicity triggering receptor 1)
- Sh2d1b1 (SH2 domain containing 1B1)
- Lair1 (leukocyte-associated Ig-like receptor 1)
- Gp6 (glycoprotein 6 platelet)
- Lyn (Lyn proto-oncogene, Src family tyrosine kinase)
- Clec12b (C-type lectin domain family 12, member B)
- Lilra6 (leukocyte immunoglobulin-like receptor, subfamily A (with TM domain), member 6)
- Lilrb4b (leukocyte immunoglobulin-like receptor, subfamily B, member 4B)
- Siglech (sialic acid binding Ig-like lectin H)
- Il20rb (interleukin 20 receptor beta)
